Organism: Mus musculus
Source: miEAA, GO Annotations indirect mature

microRNAs (15):
- mmu-miR-122-5p
- mmu-miR-134-5p
- mmu-miR-139-5p
- mmu-miR-296-5p
- mmu-miR-3089-5p
- mmu-miR-3475-3p
- mmu-miR-466b-3p
- mmu-miR-466c-3p
- mmu-miR-466p-3p
- mmu-miR-470-5p
- mmu-miR-490-3p
- mmu-miR-493-3p
- mmu-miR-5114
- mmu-miR-5133
- mmu-miR-546

microRNA set: negative regulation of cell fate commitment (GO:0010454)
